microRNA set: FAM46A
Species: Homo sapiens
Database: miEAA, miRTarBase mature

microRNAs (49):
- hsa-miR-6845-3p
- hsa-miR-1266-3p
- hsa-miR-520h
- hsa-miR-5699-3p
- hsa-miR-7152-5p
- hsa-miR-382-5p
- hsa-miR-640
- hsa-miR-3074-5p
- hsa-miR-6732-3p
- hsa-miR-6512-5p
- hsa-miR-431-5p
- hsa-miR-3655
- hsa-miR-183-5p
- hsa-miR-1251-3p
- hsa-miR-345-3p
- hsa-miR-34a-5p
- hsa-miR-141-5p
- hsa-miR-92b-3p
- hsa-miR-486-5p
- hsa-miR-520g-3p
- hsa-miR-6869-5p
- hsa-miR-92a-3p
- hsa-miR-32-5p
- hsa-miR-4760-3p
- hsa-miR-106a-3p
- hsa-miR-4768-5p
- hsa-miR-6833-3p
- hsa-miR-4421
- hsa-miR-3146
- hsa-miR-6748-3p
- hsa-miR-1911-5p
- hsa-miR-548ah-5p
- hsa-miR-21-5p
- hsa-miR-346
- hsa-miR-4742-3p
- hsa-miR-3609
- hsa-miR-489-3p
- hsa-miR-662
- hsa-miR-1976
- hsa-miR-6873-3p
- hsa-miR-9-5p
- hsa-miR-484
- hsa-miR-511-5p
- hsa-miR-6885-3p
- hsa-miR-19b-3p
- hsa-miR-889-3p
- hsa-miR-3913-3p
- hsa-miR-6809-3p
- hsa-miR-4468
